Organism: Arabidopsis thaliana
Source: AGRIS AtRegNet

Unconfirmed direct targets, PMID 23825216 (1):
HAK5

Transcription factor: MYR1 (AT5G18240)
